Term: olfactory bulb (part 1 of 3)
Species: Sus scrofa
Database: TISSUES (Jensen lab), experiments channel; confidence from 1 to 5
Description: A bulbous anterior projection of the olfactory lobe that is the place of termination of the olfactory nerves and is especially well developed in lower vertebrates (as fishes).
Identifier: BTO:0000961
Parent terms: part of limbic system; part of olfactory lobe
Aspect: BrendaTissueOBO

Genes annotated directly (1):
- ZNF454 (zinc finger protein 454): confidence 1, FAANG | confidence 0, FAANG

Genes annotated directly: confidence 1, FAANG (5952):
A0A286ZHX0_PIG, A0A286ZMY0_PIG, A0A287A4T4_PIG, A0A287AW63_PIG, A0A287AWH9_PIG, A0A287BAP6_PIG, A0A287BDP1_PIG, A0A287BKE9_PIG, A0A287BKK9_PIG, A0A287BS73_PIG, A0A480K168_PIG, A0A5G2QE41_PIG, A0A5G2QED1_PIG, A0A5G2QHM0_PIG, A0A5G2QKY7_PIG, A0A5G2QNQ5_PIG, A0A5G2RNA6_PIG, A2M, A4GALT, AACS, AAGAB, AAMDC, AAMP, AAR2, AARS2,
AASDH, AASDHPPT, AATF, ABCA3, ABCA5, ABCA7, ABCB1, ABCB10, ABCB6, ABCB8, ABCB9, ABCC5, ABCD3, ABCE1, ABCF1, ABCF2, ABCF3, ABCG1, ABCG2A, ABCG4, ABHD10, ABHD11, ABHD13, ABHD14A, ABHD17B,
ABHD17C, ABHD2, ABHD3, ABHD4, ABHD5, ABHD6, ABI1, ABI2, ABI3BP, ABITRAM, ABL1, ABL2, ABLIM2, ABRAXAS1, ABRAXAS2, ABTB1, ACAA1, ACAA2, ACACA, ACAD11, ACAD9, ACADL, ACADM, ACADS, ACADSB,
ACADVL, ACAP2, ACAP3, ACAT1, ACAT2, ACBD3, ACBD4, ACBD5, ACBD6, ACHE, ACKR1, ACKR3, ACLY, ACO1, ACOT4, ACOT8, ACOX1, ACOX3, ACP2, ACP6, ACSBG1, ACSF2, ACSF3, ACSL1, ACSS1,
ACSS2, ACSS3, ACTA1, ACTA2, ACTL6A, ACTN1, ACTR10, ACTR5, ACTR6, ACTR8, ACVR1, ACVR1B, ACY1, ADAM11, ADAM15, ADAM17, ADAM19, ADAM23, ADAM9, ADAP1, ADAR, ADARB1, ADARB2, ADCK2, ADCK5,
ADCY1, ADCY2, ADCY5, ADCY6, ADCY8, ADCY9, ADCYAP1, ADCYAP1R1, ADD2, ADGRA2, ADGRA3, ADGRB3, ADGRD1, ADGRF5, ADGRL1, ADGRL2, ADGRL3, ADGRL4, ADI1, ADIPOR2, ADIRF, ADK, ADNP2, ADO, ADORA1,
ADORA2B, ADPGK, ADPRM, ADPRS, ADRA2A, ADRB2, ADSL, ADSS1, ADSS2, AEBP1, AEBP2, AFDN, AFF1, AFF4, AFG2A, AFTPH, AGA, AGAP1, AGAP3, AGBL5, AGFG1, AGFG2, AGK, AGL, AGMO,
AGO1, AGO4, AGPAT2, AGPAT3, AGPAT4, AGPAT5, AGPS, AGRN, AGTPBP1, AHCTF1, AHCY, AHCYL2, AHI1, AHSA2, AIDA, AIF1, AIFM2, AIFM3, AIMP1, AK2, AK3, AK4, AK5, AK6, AKAP10,
AKAP8, AKAP8L, AKAP9, AKIP1, AKIRIN2, AKR1A1, AKR1B1, AKR7A2, AKT1S1, ALAS1, ALB, ALCAM, ALDH16A1, ALDH18A1, ALDH1A1, ALDH1B1, ALDH1L2, ALDH2, ALDH4A1, ALDH5A1, ALDH6A1, ALDH7A1, ALDH9A1, ALG1, ALG10,
ALG11, ALG12, ALG2, ALG3, ALG5, ALG9, ALKBH1, ALKBH5, ALKBH6, ALKBH8, ALMS1, ALOX5AP, ALPL, ALS2CL, AMBRA1, AMDHD2, AMER3, AMFR, AMIGO1, AMIGO2, AMIGO3, AMMECR1L, AMOTL1, AMT, AMZ2,
ANAPC1, ANAPC10, ANAPC15, ANAPC2, ANAPC4, ANAPC5, ANAPC7, ANGEL2, ANGPT1, ANKFY1, ANKHD1, ANKIB1, ANKLE2, ANKMY2, ANKRA2, ANKRD10, ANKRD11, ANKRD12, ANKRD13A, ANKRD13B, ANKRD13C, ANKRD13D, ANKRD17, ANKRD24, ANKRD27,
ANKRD28, ANKRD29, ANKRD35, ANKRD40, ANKRD42, ANKRD44, ANKRD49, ANKRD50, ANKRD52, ANKRD54, ANKRD6, ANKS1A, ANKS3, ANKZF1, ANLN, ANO10, ANO4, ANO5, ANP32E, ANTKMT, ANTXR1, ANXA1, ANXA11, ANXA2, ANXA4,
ANXA6, ANXA7, AP1AR, AP1B1, AP1G1, AP1M1, AP1S1, AP3B1, AP3B2, AP3D1, AP3M1, AP3S2, AP4B1, AP4S1, AP5M1, AP5Z1, APBA2, APBA3, APBB1IP, APBB2, APBB3, APC, APC2, APH1A, APH1B,
API5, APIP, APLF, APOA1, APOC3, APPL2, AQP11, AQP5, AQR, ARAP1, ARAP2, ARB2A, AREL1, ARFGAP2, ARFGAP3, ARFGEF1, ARFGEF2, ARFGEF3, ARFIP1, ARG2, ARHGAP1, ARHGAP10, ARHGAP12, ARHGAP18, ARHGAP20,
ARHGAP23, ARHGAP24, ARHGAP26, ARHGAP29, ARHGAP31, ARHGAP32, ARHGAP35, ARHGAP39, ARHGAP5, ARHGDIB, ARHGEF1, ARHGEF11, ARHGEF12, ARHGEF17, ARHGEF18, ARHGEF25, ARHGEF3, ARHGEF33, ARHGEF37, ARHGEF40, ARHGEF7, ARID1A, ARID1B, ARID2, ARID3A,
ARID4A, ARID4B, ARL10, ARL4A, ARL4D, ARL5A, ARL6, ARL6IP4, ARL6IP6, ARL9, ARMC1, ARMC6, ARMC7, ARMC8, ARMH3, ARNT, ARNT2, ARPC1B, ARPIN, ARRDC2, ARRDC3, ARSB, ARSJ, ARSK, ARVCF,
ASAH1, ASAH2, ASAP1, ASAP2, ASB1, ASB13, ASB3, ASB6, ASB8, ASCC1, ASCC3, ASF1A, ASH1L, ASH2L, ASIC1, ASL, ASNS, ASNSD1, ASPDH, ASPH, ASPHD2, ASPNAT, ASS1, ASTN1, ASTN2,
ASXL1, ASXL2, ATAD2B, ATAD3A, ATAT1, ATE1, ATF1, ATF3, ATF5, ATF6, ATF7, ATF7IP, ATG10, ATG12, ATG14, ATG16L1, ATG2A, ATG2B, ATG4C, ATG4D, ATG5, ATG7, ATG9A, ATL1, ATL3,
ATOH8, ATOSA, ATOSB, ATOX1, ATP10A, ATP11B, ATP13A1, ATP13A3, ATP23, ATP2B1, ATP2B4, ATP5MK, ATP6V0A1, ATP6V0A2, ATP6V0E1, ATP6V1C2, ATP6V1D, ATP8A1, ATP8B2, ATP9B, ATPAF2, ATRAID, ATRN, ATXN1, ATXN2,
ATXN3, ATXN7, ATXN7L1, ATXN7L2, AUTS2, AVEN, AVL9, AVPI1, AXIN1, AXIN2, AZI2, AZIN2, B3GALNT1, B3GALT1, B3GALT2, B3GALT4, B3GAT2, B3GLCT, B4GALNT1, B4GALNT4, B4GALT1, B4GALT2, B4GALT3, B4GALT5, B4GALT7,
B9D2, BABAM2, BACC1, BAD, BAG1, BAG2, BAG3, BAG4, BAG5, BAHD1, BAIAP2, BAK1, BAMBI, BANP, BARHL1, BARHL2, BAX, BAZ2A, BAZ2B, BBS2, BBS4, BBS7, BCAM, BCAN, BCAS3,
BCAS4, BCAT2, BCCIP, BCKDHB, BCL2L1, BCL2L13, BCL7A, BCL7B, BCL7C, BCL9, BCL9L, BCS1L, BDNF, BDP1, BEST1, BET1, BET1L, BFAR, BHLHE40, BHLHE41, BICD1, BICD2, BICDL1, BICRA, BICRAL,
BID, BIN3, BIRC6, BLMH, BLOC1S2, BLOC1S4, BLOC1S5, BLOC1S6, BLTP1, BLTP2, BLTP3A, BLTP3B, BLVRB, BLZF1, BMAL1, BMAL2, BMERB1, BMI1, BMP1, BMP5, BMPER, BMPR1A, BMPR1B, BMPR2, BMS1,
BNIP1, BOD1, BOD1L1, BOK, BOLA1, BORCS5, BORCS6, BPHL, BPNT1, BPNT2, BRAF, BRAP, BRD10, BRD3, BRD4, BRD8, BRF1, BRINP2, BRINP3, BRMS1, BRMS1L, BROX, BRPF1, BRPF3, BRWD1,
BSN, BSPRY, BST1, BTBD10, BTBD17, BTBD7, BTBD8, BTBD9, BTRC, BUD13, BUD23, BUD31, BZW2, C11orf1, C11orf54, C11orf68, C12H17orf75, C12orf10, C12orf29, C12orf4, C12orf49, C12orf65, C14H12orf43, C14orf119, C15orf40,
C16orf70, C16orf72, C16orf87, C16orf91, C17H20orf202, C18orf21, C18orf25, C19orf12, C19orf25, C19orf47, C19orf53, C19orf54, C1D, C1H15orf61, C1orf115, C1orf131, C1orf198, C1orf21, C1orf74, C1QA, C1QC, C20orf194, C20orf27, C2CD2, C2CD2L,
C2CD3, C2H11orf24, C2H11orf98, C2orf49, C2orf72, C2orf76, C3, C3H2orf42, C3orf14, C3orf18, C4A, C4H8orf33, C4H8orf76, C5H12orf57, C5orf15, C5orf22, C5orf30, C5orf34, C5orf49, C5orf51, C6H19orf33, C6H1orf174, C6H1orf50, C6orf89, C7orf50,
C8orf37, C8orf82, C9orf135, C9orf40, C9orf72, CA10, CA2, CA9, CAB39L, CABIN1, CABLES1, CABLES2, CACFD1, CACNA1D, CACNA1E, CACNA1G, CACNA1I, CACNA2D1, CACNA2D2, CACNB1, CACNB2, CACNG4, CACNG8, CACTIN, CACUL1,
CADM2, CALCR, CALD1, CALY, CAMK1, CAMK1D, CAMK2A, CAMKK1, CAMKV, CAMLG, CAMSAP3, CAP1, CAP2, CAPG, CAPN15, CAPN2, CAPN5, CAPN7, CAPRIN2, CARD19, CARF, CARM1, CARMIL1, CARMIL2, CARMIL3,
CARNMT1, CARS1, CASP6, CASP9, CASQ1, CAST, CASTOR1, CASTOR2, CATSPERG, CATSPERZ, CAV1, CAV2, CAVIN3, CBARP, CBFA2T2, CBFA2T3, CBL, CBLL1, CBR1, CBR4, CBX1, CBX4, CBX5, CBX8, CC2D1A,
CC2D1B, CC2D2A, CCAR1, CCAR2, CCDC107, CCDC12, CCDC126, CCDC127, CCDC136, CCDC137, CCDC14, CCDC149, CCDC150, CCDC159, CCDC170, CCDC186, CCDC191, CCDC25, CCDC28A, CCDC30, CCDC32, CCDC43, CCDC50, CCDC51, CCDC59,
CCDC6, CCDC61, CCDC62, CCDC66, CCDC71, CCDC82, CCDC88A, CCDC9, CCDC90B, CCDC93, CCDC9B, CCM2, CCN2, CCN3, CCNB1IP1, CCNC, CCND2, CCNDBP1, CCNE1, CCNF, CCNG1, CCNH, CCNJ, CCNK, CCNL1,
CCNT2, CCNYL1, CCS, CCSAP, CCSER2, CCZ1, CD151, CD164, CD247, CD2AP, CD2BP2, CD302, CD34, CD38, CD53, CD58, CD82, CD9, CDADC1, CDAN1, CDC123, CDC16, CDC23, CDC25A, CDC25B,
CDC26, CDC27, CDC37L1, CDC40, CDC42BPB, CDC42EP1, CDC42EP2, CDC42EP4, CDC42SE1, CDC42SE2, CDC45, CDC5L, CDC7, CDC73, CDH10, CDH11, CDH13, CDH15, CDH18, CDH20, CDH22, CDH24, CDH7, CDH8, CDHR1,
CDIPT, CDK10, CDK11, CDK12, CDK13, CDK14, CDK15, CDK17, CDK18, CDK19, CDK20, CDK2AP2, CDK4, CDK5R2, CDK5RAP2, CDK5RAP3, CDK6, CDK7, CDK8, CDKAL1, CDKN2AIP, CDKN2D, CDON, CDPF1, CDS1,
CDV3, CDYL, CDYL2, CEBPA, CEBPD, CEBPG, CEBPZ, CEBPZOS, CECR2, CELF1, CELF2, CELF4, CELF5, CELSR3, CEMIP, CEMIP2, CENATAC, CENPC, CENPK, CENPM, CENPP, CENPQ, CENPV, CEP104, CEP120,
CEP126, CEP131, CEP164, CEP170B, CEP19, CEP20, CEP295, CEP350, CEP43, CEP57, CEP63, CEP68, CEP70, CEP76, CEP78, CEP83, CEP85, CEP95, CEP97, CEPT1, CERKL, CERS4, CERS5, CERS6, CERT1,
CETN3, CFAP126, CFAP298, CFAP410, CFAP61, CFAP69, CFAP74, CFAP97, CFB, CFD, CFH, CFI, CFLAR, CGREF1, CH25H, CHAC1, CHAC2, CHAF1B, CHCHD1, CHCHD3, CHCHD4, CHCHD5, CHD1, CHD1L, CHD2,
CHD5, CHD6, CHD8, CHERP, CHFR, CHGA, CHIC2, CHID1, CHKA, CHMP1A, CHMP2B, CHMP4A, CHMP6, CHN1, CHORDC1, CHP1, CHPF, CHPF2, CHRAC1, CHRNB1, CHRNB2, CHST1, CHST12, CHST2, CHSY1,
CHUK, CHURC1, CIAO1, CIAO2B, CIAO3, CIAPIN1, CIART, CIBAR1, CIC, CILK1, CINP, CISD2, CISD3, CIT, CITED2, CIZ1, CKM, CLASP1, CLASRP, CLCC1, CLCN1, CLCN6, CLDN10, CLEC14A, CLEC16A,
CLEC18, CLEC3B, CLGN, CLIC4, CLINT1, CLIP1, CLIP2, CLIP4, CLK1, CLK2, CLK3, CLK4, CLMP, CLN5, CLN6, CLN8, CLOCK, CLP1, CLPB, CLPP, CLPTM1L, CLPX, CLUH, CLVS2, CLYBL,
CMBL, CMIP, CMPK1, CMPK2, CMSS1, CMTM5, CMTM6, CMTM7, CMTR1, CNDP2, CNIH1, CNIH4, CNKSR3, CNNM2, CNNM3, CNOT1, CNOT10, CNOT11, CNOT3, CNOT4, CNOT6, CNOT6L, CNOT8, CNOT9, CNPPD1,
CNPY2, CNPY3, CNRIP1, CNST, CNTN4, CNTN6, CNTNAP1, CNTNAP4, CNTROB, COA4, COA7, COASY, COG1, COG2, COG3, COG4, COG5, COG6, COG7, COG8, COIL, COL4A1, COL4A2, COLGALT1, COMMD1,
COMMD10, COMMD2, COMMD4, COMMD8, COMP, COP1, COPB1, COPG2, COPS3, COPS7A, COPZ2, COQ10B, COQ2, COQ4, COQ5, COQ6, COQ8A, CORO1A, CORO1B, CORO1C, CORO2A, CORO6, COX15, COX16, COX6A2,
CP, CPD, CPEB2, CPEB3, CPLANE1, CPM, CPNE1, CPNE2, CPNE3, CPOX, CPSF2, CPSF3, CPSF6, CPSF7, CPT1A, CPT1B, CPT1C, CPVL, CRABP1, CRACD, CRADD, CRAMP1, CRAT, CRBN, CREB1,
CREBBP, CREBRF, CREBZF, CREG1, CREG2, CRELD1, CRELD2, CREM, CRHR1, CRIM1, CRISPLD2, CRLF1, CRLF3, CRLS1, CRTAC1, CRTAP, CRTC2, CRTC3, CRY1, CRY2, CRYL1, CRYZ, CRYZL1, CS, CSAD,
CSGALNACT2, CSK, CSMD3, CSNK1G2, CSNK1G3, CSNK2A1, CSNK2A2, CSPG5, CSPP1, CSRP2, CSTF1, CSTF3, CSTPP1, CTBP2, CTCF, CTDNEP1, CTDP1, CTDSPL, CTDSPL2, CTH, CTHRC1, CTNNA1, CTNNBIP1, CTNNBL1, CTNND1,
CTPS1, CTR9, CTRC, CTSS, CTSZ, CTTNBP2, CTTNBP2NL, CTXN1, CUEDC1, CUEDC2, CUL2, CUL3, CUL4B, CUL5, CUL9, CUX1, CWC22, CWC25, CWC27, CWF19L1, CWF19L2, CX3CR1, CXADR, CXCL12, CXCR4,
CXXC1, CYB561A3, CYB561D1, CYB5B, CYB5D2, CYB5R4, CYBC1, CYBRD1, CYGB, CYLD, CYP27A1, CYP2U1, CYP46A1, CYP4V2, CYP51A1, CYTH1, CYTH2, DAAM1, DAAM2, DAB1, DAB2, DACH1, DACT3, DAGLA, DAGLB,
DALRD3, DAXX, DBNDD1, DBP, DBT, DCAF1, DCAF10, DCAF11, DCAF13, DCAF15, DCAF5, DCAF6, DCAF7, DCAKD, DCBLD2, DCLK1, DCLK2, DCLRE1B, DCN, DCP1A, DCP2, DCPH1, DCPS, DCTD, DCTN2,
DCTN3, DCTN4, DCUN1D2, DCUN1D3, DCUN1D4, DCUN1D5, DDHD1, DDIT3, DDO, DDOST, DDX10, DDX11, DDX18, DDX20, DDX21, DDX23, DDX24, DDX27, DDX31, DDX39A, DDX42, DDX46, DDX47, DDX49, DDX50,
DDX52, DDX54, DDX56, DDX59, DECR1, DECR2, DEDD, DEDD2, DEF6, DEF8, DELE1, DENND10, DENND11, DENND1A, DENND2A, DENND3, DENND4A, DENND4B, DENND4C, DENND6A, DENR, DEPDC5, DERA, DERL1, DES,
DESI2, DET1, DFFA, DGAT1, DGCR8, DGKA, DGKB, DGKE, DGKG, DGKI, DGKQ, DGUOK, DHDDS, DHFR, DHRS1, DHRS13, DHRS4, DHRS7, DHTKD1, DHX16, DHX29, DHX30, DHX32, DHX34, DHX35,
DHX36, DHX38, DHX40, DHX57, DHX8, DIAPH1, DICER1, DIMT1, DIP2B, DIP2C, DIPK1A, DIPK1B, DIPK2A, DIRAS3, DIS3, DIS3L, DIS3L2, DISP2, DIXDC1, DLAT, DLG5, DLGAP4, DLST, DMAC1, DMAC2,
DMAP1, DMP1, DMTF1, DMXL1, DNAAF10, DNAJA3, DNAJB1, DNAJB11, DNAJB12, DNAJB14, DNAJB5, DNAJB9, DNAJC10, DNAJC11, DNAJC13, DNAJC14, DNAJC15, DNAJC16, DNAJC17, DNAJC2, DNAJC21, DNAJC24, DNAJC27, DNAJC28, DNAJC3,
DNAJC8, DNAL1, DNAL4, DNASE1, DNASE2, DNM2, DNM3, DNMT1, DNMT3A, DNPEP, DNTTIP1, DNTTIP2, DOC2A, DOCK1, DOCK3, DOCK4, DOCK7, DOHH, DOK4, DOK5, DOK7, DOLK, DOLPP1, DONSON, DOP1A,
DOP1B, DOT1L, DPAGT1, DPCD, DPF1, DPF3, DPH5, DPM2, DPP10, DPP7, DPP8, DPP9, DPY19L1, DPY19L3, DPY19L4, DPYSL4, DPYSL5, DRAM2, DRAXIN, DRC4, DRC8, DRG1, DROSHA, DSCAML1, DST,
DSTYK, DTD1, DTD2, DTNBP1, DTWD1, DTX1, DTX2, DTX3, DTX4, DUOX1, DUS1L, DUS4L, DUSP10, DUSP11, DUSP14, DUSP15, DUSP16, DUSP19, DUSP28, DUSP3, DUSP4, DUSP6, DUT, DVL2, DVL3,
DXO, DYM, DYNC1H1, DYNC1LI1, DYNC2I2, DYNLT1, DYRK1B, DZIP3, E2F4, E2F6, E4F1, EAF1, EAF2, EAPP, EBAG9, EBF1, EBF4, EBI3, EBNA1BP2, ECD, ECE1, ECH1, ECHDC1, ECHDC3, ECHS1,
ECI2, ECM2, ECPAS, ECSIT, EDC3, EDC4, EDEM2, EDEM3, EDIL3, EDNRB, EDRF1, EED, EEF1D, EEF1E1, EEF2K, EFCAB14, EFCAB7, EFHD1, EFL1, EFNA1, EFNA2, EFNA3, EFR3B, EGFL7, EGFL8,
EGR4, EHBP1, EHD1, EHD2, EHHADH, EI24, EIF2AK1, EIF2AK3, EIF2AK4, EIF2B1, EIF2B2, EIF2B3, EIF2B5, EIF2D, EIF2S1, EIF3M, EIF4A1, EIF4A3, EIF4E, EIF4E2, EIF4E3, EIF4EBP1, EIF4EBP2, EIF4ENIF1, EIF5,
EIF5B, EIPR1, ELAC2, ELAPOR2, ELAVL1, ELAVL2, ELF2, ELF5, ELL, ELMOD3, ELOA, ELOF1, ELOVL1, ELOVL2, ELOVL4, ELOVL5, ELOVL6, ELP1, ELP2, ELP3, ELP4, EMC1, EMC10, EMC4, EMC7,
EMC8, EMG1, EML1, EML4, EML5, EMP2, EMSY, ENAH, ENG, ENO3, ENOPH1, ENOX1, ENPP4, ENPP5, ENTPD1, ENTPD3, ENTPD4, ENTPD6, ENTREP3, EOGT, EP300, EP400, EPAS1, EPB41L2, EPC1,
EPC2, EPCAM, EPHA7, EPHA8, EPHB1, EPHB2, EPHX2, EPHX4, EPM2AIP1, EPRS1, EPS15L1, EPS8, EPS8L2, ERAL1, ERBB2, ERBB4, ERBIN, ERC1, ERCC2, ERCC3, ERCC4, ERCC5, ERCC6, ERCC8, ERF,
ERGIC2, ERI3, ERICH1, ERICH3, ERLIN2, ERMARD, ERMP1, ERO1A, ERO1B, ERP44, ESCO1, ESF1, ESRRA, ESRRG, ESS2, ESYT1, ESYT2, ETF1, ETFDH, ETFRF1, ETHE1, ETNPPL, ETS2, ETV3, ETV5,
EVA1C, EVI5L, EVL, EXD2, EXOC1, EXOC3, EXOC4, EXOC5, EXOC6B, EXOSC1, EXOSC10, EXOSC2, EXOSC5, EXOSC8, EXOSC9, EXPH5, EXT1, EXT2, EXTL2, EXTL3, EYA1, EYA2, EYA3, EZH1, EZR,
F11R, F1RWB7_PIG, F1RWE6_PIG, F1RY71_PIG, F1S0K0_PIG, F1S1S3_PIG, F1S983_PIG, F1SCQ0_PIG, F1SDC8_PIG, F1SF13_PIG, F1SL35_PIG, F1SQI2_PIG, F1SSK4_PIG, F1ST22_PIG, F1STV2_PIG, F3, FA2H, FAABTP, FAAH, FABP5, FADS1, FADS3, FADS6, FAF1, FAF2,
FAIM, FAM110B, FAM114A2, FAM117A, FAM117B, FAM120B, FAM131A, FAM131C, FAM133B, FAM135A, FAM135B, FAM13A, FAM13B, FAM13C, FAM149A, FAM149B1, FAM161A, FAM168A, FAM169A, FAM171A1, FAM171A2, FAM174A, FAM174B, FAM177A1, FAM181B,
FAM184A, FAM185A, FAM193A, FAM193B, FAM204A, FAM20C, FAM216A, FAM219B, FAM221B, FAM222A, FAM222B, FAM234A, FAM234B, FAM53B, FAM76A, FAM76B, FAM8A1, FAM91A1, FAN1, FANCE, FAR1, FAR2, FARP1, FARP2, FARS2,
FARSA, FAS, FASN, FASTK, FASTKD1, FASTKD2, FASTKD4, FASTKD5, FBH1, FBL, FBLL1, FBLN1, FBRS, FBRSL1, FBXL12, FBXL17, FBXL19, FBXL20, FBXL21, FBXL4, FBXL6, FBXO10, FBXO2, FBXO25, FBXO28,
FBXO31, FBXO38, FBXO39, FBXO4, FBXO41, FBXO42, FBXO48, FBXO7, FBXO8, FBXW11, FBXW4, FBXW5, FBXW8, FCER1G, FCF1, FCGRT, FCHO1, FCHO2, FCHSD2, FDFT1, FDPS, FDXR, FECH, FEM1A, FEM1C,
FEN1, FGD4, FGF12, FGF14, FGF2, FGF9, FGFR1OP2, FGFR2, FGFR3, FGL2, FHIP1B, FHIP2A, FHIP2B, FHOD1, FIBCD1, FIBP, FIG4, FIP1L1, FITM2, FJX1, FKBP14, FKBP15, FKBP1B, FKBP5, FKBP9,
FLAD1, FLOT2, FLRT1, FLRT3, FLT1, FLT3, FLVCR1, FLYWCH1, FMN2, FMNL2, FMO1, FMO5, FN1, FN3K, FN3KRP, FNBP1L, FNBP4, FNDC3A, FNIP1, FNTB, FOCAD, FOLH1B, FOLR1, FOLR2, FOSL2,
FOXJ2, FOXJ3, FOXK1, FOXK2, FOXN2, FOXN3, FOXO3, FOXP4, FOXRED1, FOXRED2, FPGS, FRA10AC1, FRG1, FRMD3, FRMD5, FRMD6, FRRS1L, FRS2, FRS3, FRY, FRYL, FSCN1, FSD1, FSTL4, FTSJ3,
FUBP3, FUCA1, FUCA2, FUOM, FURIN, FUT1, FUT8, FUT9, FUZ, FXN, FYRD1, FYTTD1, FZD6, FZD7, FZR1, G3BP1, G6PC3, GAA, GAB1, GABPB1, GABRA4, GABRB3, GABRG1, GADD45B, GADD45G,
GADD45GIP1, GAK, GAL, GAL3ST3, GALC, GALE, GALK1, GALK2, GALM, GALNS, GALNT1, GALNT10, GALNT15, GALNT16, GALNT17, GALNT18, GALNT2, GALNT7, GALNTL5, GALT, GAMT, GANAB, GANC, GAPVD1, GAREM1,
GAREM2, GARNL3, GARRE1, GART, GAS2, GAS2L1, GATAD1, GATAD2A, GATAD2B, GATB, GATC, GATD3, GATM, GBA1, GBE1, GBF1, GBP2, GCA, GCC2, GCLC, GCLM, GCN1, GDAP2, GDE1, GDF1,
GDF10, GDF11, GDF9, GDPD5, GEMIN5, GEMIN6, GET3, GET4, GFER, GFM1, GFOD1, GFOD2, GFPT1, GFPT2, GFUS, GGA1, GGA2, GGA3, GGCT, GGCX, GGH, GGNBP2, GGPS1, GGT5, GGTA1,
GHR, GIGYF2, GIMAP4, GIN1, GINM1, GINS2, GIT2, GJC2, GKAP1, GLB1, GLB1L, GLCCI1, GLCE, GLE1, GLI4, GLIS2, GLMN, GLMP, GLRB, GLRX, GLRX5, GLS, GLT1D1, GLTP, GM2A,
GMCL1, GMDS, GMFB, GMFG, GMIP, GMNN, GMPR, GMPR2, GMPS, GNA11, GNA12, GNA13, GNA14, GNAI3, GNB1L, GNB2, GNB3, GNG10, GNL1, GNL2, GNL3, GNPAT, GNPDA1, GNPDA2, GNPNAT1,
GNPTAB, GNPTG, GNS, GOLGA2, GOLGA3, GOLGA4, GOLGA5, GOLGB1, GOLIM4, GOLM1, GOLT1B, GOPC, GORAB, GORASP1, GOSR1, GOSR2, GPAA1, GPALPP1, GPAM, GPANK1, GPAT4, GPATCH1, GPATCH11, GPATCH2L, GPATCH3,
GPATCH4, GPBP1L1, GPC1, GPCPD1, GPD1, GPD1L, GPD2, GPHN, GPN1, GPN3, GPR107, GPR108, GPR137, GPR137B, GPR137C, GPR153, GPR155, GPR158, GPR17, GPR176, GPR19, GPR22, GPR37, GPR75, GPR85,
GPRC5C, GPRIN1, GPS2, GPT, GPT2, GRAMD1A, GRAMD1B, GRAMD2B, GRAMD4, GREM1, GRHPR, GRID1, GRIK4, GRIK5, GRIN2A, GRK4, GRK5, GRM1, GRM3, GRM5, GRM7, GRN, GRPEL1, GRPEL2, GRTP1,
GRWD1, GSDME, GSE1, GSKIP, GSPT1, GSR, GSTK1, GSTO1, GSTZ1, GTF2A1, GTF2B, GTF2E2, GTF2F1, GTF2H1, GTF2H3, GTF3C1, GTF3C3, GTF3C4, GTF3C5, GTF3C6, GTPBP1, GTPBP10, GTPBP4, GTPBP8, GUCD1,
GUCY1B1, GUF1, GUSB, GYS1, GZF1, H1-3, H2AX, H2BC5, HACE1, HACL1, HACL2, HADH, HADHB, HAGHL, HAPLN1, HAPLN2, HARS1, HARS2, HAT1, HAUS1, HAUS2, HAUS3, HAUS4, HAUS5, HAUS6,
HAUS8, HBEGF, HCFC1R1, HCFC2, HCN1, HDAC11, HDAC3, HDAC4, HDAC5, HDAC7, HDAC9, HDDC2, HDDC3, HDGFL2, HDHD2, HEATR1, HEATR5B, HEATR6, HEBP1, HEBP2, HECA, HECTD1, HECTD2, HECTD3, HECTD4,
HECW1, HELZ, HEMK2, HENMT1, HEPACAM2, HERC1, HERC2, HERC4, HERPUD2, HES6, HEXA, HEXB, HEXD, HEXIM1, HEXIM2, HEY1, HGSNAT, HHIPL1, HHIPL2, HIBADH, HIBCH, HIKESHI, HINT3, HIP1, HIP1R,
HIPK2, HIPK3, HIRA, HIRIP3, HIVEP1, HIVEP2, HK3, HLA-DRA, HLCS, HLTF, HM13, HMBOX1, HMBS, HMCES, HMG20A, HMGB2, HMGCL, HMGCLL1, HMGCR, HMGXB3, HMGXB4, HNMT, HNRNPLL, HOMER1, HOMER2,
HOMEZ, HOPX, HP, HPCAL4, HPS3, HPS4, HRH4, HS1BP3, HS2ST1, HS3ST1, HS6ST1, HSBP1L1, HSD11B1, HSD17B11, HSD17B4, HSD17B6, HSD17B7, HSD17B8, HSDL1, HSDL2, HSF1, HSF2, HSF2BP, HSF4, HSPA12A,
HSPA14, HSPB8, HSPBP1, HTATIP2, HTD2, HTT, HUS1, HYAL2, HYCC2, HYI, HYLS1, I3L9Z6_PIG, I3LCT9_PIG, I3LDA9_PIG, I3LKY7_PIG, I3LLG5_PIG, I3LM43_PIG, I3LND9_PIG, I3LTW5_PIG, IAH1, IAPP, IARS1, IARS2, IBA57, IBTK,
ICA1, ICA1L, ICE1, ICE1-2, ICMT, ID1, ID4, IDE, IDH1, IDH3B, IER3IP1, IFFO1, IFFO2, IFIT1, IFIT5, IFITM1, IFNGR1, IFRD1, IFT122, IFT140, IFT172, IFT20, IFT22, IFT25, IFT38,
IFT43, IFT52, IFT54, IFT57, IFT80, IFT81, IFT88, IGDCC4, IGF1R, IGF2R, IGFBP2, IGFBP5, IGFBP6, IGSF11, IGSF5, IGSF9, IGSF9B, IKBKB, IKZF5, IL11RA, IL15RA, IL17D, IL17RA, IL17RB, IL17RC,
IL17RD, IL18BP, IL34, IL6ST, ILK, ILKAP, IMMP1L, IMP3, IMPA1, IMPDH1, INCENP, ING2, ING3, INIP, INKA2, INO80, INO80C, INO80E, INPP1, INPP4B, INPP5B, INPP5J, INPPL1, INSIG1, INSR,
INSYN1, INSYN2A, INTS1, INTS10, INTS11, INTS12, INTS13, INTS14, INTS2, INTS3, INTS4, INTS5, INTS6, INTS8, INTS9, IPO11, IPO13, IPO8, IPO9, IPPK, IQCB1, IQCC, IQCE, IQGAP1, IQGAP2,
IQSEC3, IRAK1BP1, IRF2, IRF2BP1, IRF3, IRF8, IRF9, IRGQ, ISCA2, ISG12(A), ISG15, ISG20L2, ISOC1, ISOC2, IST1, ITFG2, ITGA1, ITGA10, ITGA3, ITGA4, ITGA6, ITGAE, ITGB1, ITGB1BP1, ITGB5,
ITIH5, ITPK1, ITPKC, ITSN1, ITSN2, IVD, IZUMO4, JADE1, JADE2, JAG2, JAK2, JAK3, JAKMIP1, JAKMIP2, JAKMIP3, JAM2, JAM3, JARID2, JAZF1, JCAD, JCHAIN, JMJD4, JMJD6, JMJD8, JMY,
JOSD1, JPH1, JPT2, JTB, JUP, KANSL1, KANSL2, KANSL3, KAT14, KAT2A, KAT5, KAT6A, KAT6B, KAT8, KATNA1, KATNAL1, KATNB1, KATNBL1, KAZN, KBTBD11, KBTBD2, KBTBD3, KBTBD4, KBTBD7, KBTBD8,
KCMF1, KCNA1, KCNA2, KCNAB1, KCNAB3, KCNC3, KCNC4, KCND3, KCNH3, KCNH6, KCNIP2, KCNJ10, KCNJ11, KCNJ14, KCNJ16, KCNJ4, KCNJ5, KCNJ6, KCNK10, KCNK2, KCNMA1, KCNN2, KCTD1, KCTD10, KCTD12,
KCTD13, KCTD17, KCTD20, KCTD5, KCTD6, KCTD7, KCTD9, KDELR1, KDM1A, KDM1B, KDM2A, KDM3A, KDM3B, KDM4A, KDM4B, KDM4C, KDM5A, KDM5B, KDM6B, KDM7A, KDSR, KGD4, KHDC4, KHDRBS1, KHDRBS3,
KHK, KHNYN, KIAA0319, KIAA0586, KIAA0930, KIAA1143, KIAA1328, KIAA1549L, KIAA1671, KIAA2013, KIF13A, KIF13B, KIF16B, KIF1C, KIF21B, KIF26B, KIF2A, KIF3B, KIF3C, KIFBP, KIFC3, KIRREL3, KITLG, KIZ, KLC4,
KLF12, KLF13, KLF15, KLF3, KLF4, KLF6, KLF7, KLHDC4, KLHL12, KLHL18, KLHL2, KLHL20, KLHL23, KLHL24, KLHL28, KLHL32, KLHL41, KLHL42, KLHL5, KLHL7, KLHL9, KMT2A, KMT2B, KMT2C, KMT2D,
KMT5A, KNDC1, KNOP1, KPNA1, KPNA2, KPNA3, KPNA5, KPTN, KRAS, KRI1, KRIT1, KRR1, KRT222, KSR1, KSR2, KTI12, KTN1, KY, KYAT1, L2HGDH, L3MBTL2, LACTB, LACTB2, LAMA2-2, LAMB1,
LAMB2, LAMC1, LAMTOR2, LAMTOR5, LANCL1, LAP3, LAPTM5, LARP1, LARP4, LARP4B, LARS1, LATS1, LCMT2, LDAH, LDHD, LEF1, LEMD2, LEMD3, LENG1, LEO1, LEPROT, LEPROTL1, LETM1, LGALS8, LGI2,
LGI4, LGMN, LGR4, LHFPL2, LHFPL4, LHPP, LHX1, LIAS, LIFR, LIG1, LIG3, LIG4, LIMA1, LIMCH1, LIMD2, LIMK1, LIMK2, LIMS1, LIN52, LIN54, LIN7A, LIN7B, LIN9, LINGO1, LINGO3,
LINS1, LIPA, LITAF, LIX1L, LLPH, LMAN1, LMAN2L, LMBR1, LMBR1L, LMBRD1, LMBRD2, LMF1, LMF2, LMNA, LMNB1, LMNB2, LMO2, LMO3, LMO4-2, LMTK1, LMTK2, LMTK3, LNPEP, LNPK, LNX1,
LOC100127131, LOC100153598, LOC100153925, LOC100154179, LOC100154423, LOC100156657, LOC100157391, LOC100512926, LOC100513346, LOC100513362, LOC100513741, LOC100514009, LOC100514323, LOC100514912, LOC100515551, LOC100515643, LOC100516084, LOC100516085, LOC100516527, LOC100517161, LOC100517502, LOC100519177, LOC100520117, LOC100520248, LOC100520903,
LOC100521069, LOC100522401, LOC100522887, LOC100523624, LOC100523747, LOC100523964, LOC100524144, LOC100524609, LOC100524737, LOC100524794, LOC100525350, LOC100526209, LOC100620521, LOC100620532, LOC100620992, LOC100621521, LOC100621701, LOC100622424, LOC100622590, LOC100622780, LOC100622849, LOC100623035, LOC100624035, LOC100624152, LOC100624467,
LOC100624559, LOC100626988, LOC100627222, LOC100627241, LOC100627283, LOC100736566, LOC100737823, LOC100738134, LOC100738642, LOC100738822, LOC100739490, LOC100739561, LOC102159861, LOC102161654, LOC102162880, LOC102164650, LOC102167001, LOC106504195, LOC106504547, LOC106506400, LOC110255209, LOC110255326, LOC110256581, LOC110258087, LOC110259374,
LOC397380, LONP1, LONRF1, LPAR1, LPCAT1, LPCAT3, LPGAT1, LPIN1, LRATD2, LRBA, LRCH1, LRCH3, LRCH4, LRFN1, LRFN3, LRFN5, LRIF1, LRIG1, LRIG2, LRP10, LRP12, LRP3, LRP4, LRP6, LRPPRC,
LRRC14, LRRC20, LRRC24, LRRC28, LRRC3B, LRRC40, LRRC41, LRRC42, LRRC49, LRRC4C, LRRC57, LRRC58, LRRC59, LRRC8A, LRRC8B, LRRCC1, LRRFIP1, LRRFIP2, LRRN2, LRRTM3, LRRTM4, LRSAM1, LRTM2, LSM11, LSM14B,
LSM3, LSM5, LSM6, LSS, LTA4H, LTBP2, LTBP3, LTBR, LTN1, LTO1, LUC7L, LUM, LURAP1, LUZP1, LUZP2, LYAR, LYN, LYPLA1, LYPLA2, LYRM1, LYSET, LYSMD1, LYSMD2, LYSMD3, LYSMD4,
LYST, LZIC, LZTR1, LZTS2, MAB21L1, MACF1, MACO1, MACROD1, MACROD2, MACROH2A2, MAD1L1, MAD2L1, MAFK, MAG, MAGEL2, MAGI1, MAGI2, MAGI3, MAGOH, MAGOHB, MAIP1, MAK16, MAL, MALT1, MAMDC2,
MAMDC4, MAML1, MAML2, MAML3, MAN1A2, MAN1C1, MAN2B1, MAN2C1, MANBAL, MANEA, MAP1S, MAP2K5, MAP3K10, MAP3K13, MAP3K14, MAP3K3, MAP3K4, MAP3K5, MAP3K9, MAP4K2, MAP4K3, MAP4K4, MAP6, MAP7D1, MAPDA,
MAPK1IP1L, MAPK8, MAPKAP1, MAPKAPK2, MAPKAPK3, MAPKAPK5, MAPKBP1, MAPRE1, MARCHF2, MARCHF5, MARCHF7, MARCHF8, MARCHF9, MARK1, MARK2, MARK4, MARS1, MAST2, MAST3, MATCAP2, MATK, MAU2, MAVS, MB21D2, MBD1,
MBD2, MBD5, MBD6, MBIP, MBLAC2, MBNL1, MBOAT7, MBTD1, MBTPS1, MCAT, MCCC1, MCCC2, MCEE, MCF2L2, MCL1, MCM3AP, MCM4, MCMBP, MCOLN1, MCRIP2, MCRS1, MCTP1, MCU, MCUR1, MDC1,
MDGA2, MDM2, MDM4, MDN1, MDP1, ME2, ME3, MEAK7, MED1, MED10, MED11, MED12L, MED13, MED13L, MED15, MED16, MED17, MED18, MED19, MED21, MED25, MED27, MED30, MED31, MED6,
MED7, MED8, MED9, MEF2C, MEGF10, MEGF11, MEGF8, MEGF9, MEIS3, MEMO1, MEN1, MESD, MESP1, MESP2, MEST, MET, METAP1, METAP1D, METAP2, METRNL, METTL13, METTL14, METTL17, METTL18, METTL21A,
METTL22, METTL24, METTL25B, METTL2A, METTL3, METTL5, METTL6, METTL9, MEX3C, MEX3D, MFAP3L, MFGE8, MFHAS1, MFN2, MFSD1, MFSD11, MFSD12, MFSD2A, MFSD6, MGARP, MGAT1, MGAT2, MGAT4A, MGAT4B, MGAT5,
MGAT5B, MGME1, MGMT, MGP, MGST2, MIA3, MIB1, MIB2, MICAL3, MICALL1, MICOS13, MICU2, MIDEAS, MIDN, MIEF1, MIER1, MIER2, MIER3, MIGA1, MIGA2, MIIP, MIMS2, MINDY1, MINDY2, MINDY3,
MINPP1, MISP3, MITD1, MIX23, MKKS, MKLN1, MKNK1, MKNK2, MKRN2, MKS1, MKX, MLH1, MLH3, MLLT1, MLLT10, MLLT3, MLST8, MLX, MLXIP, MMAB, MMADHC, MMD, MMD2, MMEL1, MMP11,
MMP14, MMP15, MMP17, MMP2, MMS19, MMUT, MNAT1, MNMIP1, MOB1B, MOB3A, MOB4, MOCS1, MOCS2, MOCS3, MON1A, MON1B, MON2, MORC2, MORC3, MORN2, MORN4, MOSPD3, MPC2, MPDU1, MPDZ,
MPG, MPHOSPH10, MPHOSPH8, MPHOSPH9, MPI, MPLKIP, MPND, MPP2, MPP3, MPP7, MPPED2, MPV17L2, MPZL1, MPZL3, MRAS, MRE11, MREG, MRI1, MRM1, MRM3, MRO, MROH1, MRPL1, MRPL10, MRPL11,
MRPL12, MRPL13, MRPL14, MRPL15, MRPL16, MRPL17, MRPL19, MRPL2, MRPL20, MRPL22, MRPL32, MRPL35, MRPL36, MRPL38, MRPL39, MRPL4, MRPL44, MRPL45, MRPL46, MRPL47, MRPL48, MRPL50, MRPL52, MRPL53, MRPL54,
MRPL55, MRPL9, MRPS14, MRPS17, MRPS18A, MRPS18B, MRPS2, MRPS22, MRPS24, MRPS25, MRPS27, MRPS28, MRPS30, MRPS31, MRPS34, MRPS35, MRPS7, MRPS9, MRRF, MRS2, MRTFA, MRTFB, MRTO4, MSANTD3-TMEFF1, MSANTD4,
MSH4, MSI1, MSI2, MSL2, MSMB, MSRB1, MSS51, MT1A, MTA2, MTA3, MTARC1, MTARC2, MTCL2, MTDH, MTERF2, MTERF3, MTF2, MTFMT, MTFP1, MTFR1, MTFR1L, MTG1, MTHFD1, MTHFD1L, MTHFD2L,
MTHFR, MTIF2, MTMR10, MTMR12, MTMR14, MTMR2, MTMR3, MTMR4, MTMR7, MTMR9, MTO1, MTOR, MTPAP, MTR, MTREX, MTRF1, MTRF1L, MTRR, MTSS1, MTUS1, MTUS2, MTX1, MTX2, MUL1, MUS81,
MVB12B, MVP, MX1, MXD1, MXRA8, MYADM, MYBBP1A, MYBL2, MYBPC2, MYC, MYCBP2, MYEF2, MYH11, MYH14, MYH7B, MYL11, MYL9, MYLIP, MYNN, MYO10, MYO1C, MYO1E, MYO6, MYO9A, MYO9B,
MYOM1, MYPOP, MYRF, MYRIP, MYSM1, MYT1L, MZT1, N4BP1, N4BP2, N4BP2L2, NAA15, NAA16, NAA20, NAA25, NAA30, NAA35, NAA38, NAA40, NAA50, NAA60, NAAA, NAALAD2, NAB1, NABP1, NABP2,
NACC1, NADK2, NAF1, NAGA, NAGK, NALCN, NALF1, NAMPT, NANS, NARF, NARS2, NASP, NAT10, NAT9, NAV2, NAV3, NAXD, NAXE, NBAS, NBEA, NBEAL2, NBN, NCALD, NCAM2, NCAPH2,
NCBP1, NCBP2, NCBP3, NCEH1, NCK1, NCK2, NCKAP5L, NCKIPSD, NCLN, NCOA1, NCOA2, NCOA3, NCOA4, NCOA5, NCOA6, NCOR2, NDOR1, NDRG4, NDST2, NDST3, NDUFA6, NDUFAF1, NDUFAF2, NDUFAF3, NDUFAF4,
NDUFAF5, NDUFAF6, NDUFAF7, NDUFB2, NDUFV3, NEB, NEBL, NECAB1, NECAP2, NECTIN2, NECTIN3, NEDD4L, NEFH, NEIL2, NEK1, NEK4, NEK6, NEK9, NELFA, NELFB, NELFE, NEMF, NENF, NEO1, NET1,
NETO2, NEU1, NEURL1, NEURL1B, NEURL4, NEXN, NF1, NF2, NFASC, NFAT5, NFATC2IP, NFATC3, NFIA, NFIB, NFIL3, NFKBIA, NFKBIB, NFKBID, NFKBIE, NFKBIL1, NFRKB, NFS1, NFU1, NFX1, NFXL1
